Organism: Bos taurus
Source: Gene Ontology annotations
Aspect: cellular component
Evidence codes: IEA electronic annotation; ISS sequence or structural similarity

Genes annotated directly (1):
- DDB1 (damage specific DNA binding protein 1): part of, ISS

Genes annotated directly: part of, IEA (5):
- WDTC1 (WD and tetratricopeptide repeats 1)
- DTL
- CUL4B (cullin 4B)
- DDB2 (damage specific DNA binding protein 2)
- WDR77 (WD repeat domain 77)

GO term: Cul4B-RING E3 ubiquitin ligase complex
A ubiquitin ligase complex in which a cullin from the Cul4B subfamily and a RING domain protein form the catalytic core; substrate specificity is conferred by unknown subunits.
Identifier: GO:0031465
Synonyms: cullin-RING ligase 4B
Parent terms: is a Cul4-RING E3 ubiquitin ligase complex
